GO term: apolipoprotein binding
Species: Bos taurus
Database: Gene Ontology annotations
Description: Binding to an apolipoprotein, the protein component of a lipoprotein complex.
Identifier: GO:0034185
Parent terms: is a protein binding
Child terms with annotated genes: apolipoprotein A-I binding (2)
Aspect: molecular function
Evidence codes: IBA biological aspect of ancestor; IEA electronic annotation; IPI physical interaction

Genes annotated directly (3):
- LRP1 (LDL receptor related protein 1): enables, IBA; IEA
- LPL (lipoprotein lipase): enables, IPI with UniProtKB:P02655 PMID:10727238; IBA
- LIPC (lipase C, hepatic type): enables, IBA

Genes annotated directly: enables, IEA (4):
- SCARB1 (scavenger receptor class B member 1)
- ABCA1 (ATP binding cassette subfamily A member 1)
- LRP8 (LDL receptor related protein 8)
- VLDLR (very low density lipoprotein receptor)
